Compound: monocrotaline
Species: Homo sapiens
Database: DSigDB
Evidence: text mining of abstracts

Genes named with it (28):
- ACKR5 (atypical chemokine receptor 5): PMID 22837864, 20088932, 23817901, 22613639, 24790141, 23158281
- BCL2 (BCL2 apoptosis regulator): PMID 22970229, 21620490, 22479390, 20224427, 24824257
- BMPR2 (bone morphogenetic protein receptor type 2): PMID 21737550, 21737550, 21619414, 20693255, 23446737, 23139294
- CASP3 (caspase 3): PMID 21619414, 21620490, 25076856, 22441302, 23954457, 24653739
- CAV3 (caveolin 3): PMID 23538027, 20128682, 22890027, 21160609, 22034594
- CYGB (cytoglobin): PMID 22876233, 21781985, 23831208, 24362331, 20118222, 22936708
- DDR2 (discoidin domain receptor tyrosine kinase 2): PMID 22203744, 21116108, 20008280, 22854298, 20074256, 23955040
- EDN1 (endothelin 1): PMID 24604341, 23100033, 23100033, 22860411, 22860411, 21641342
- EGF (epidermal growth factor): PMID 19850946, 20887908, 24143201, 24143201, 22798315
- F3 (coagulation factor III, tissue factor): PMID 21480781, 21658367, 21279329, 22407844, 21327618
- GJA1 (gap junction protein alpha 1): PMID 23321332, 21414209, 23600532, 21620490, 20224427
- HMOX1 (heme oxygenase 1): PMID 22381746, 22381746, 21075647, 21075647, 21867382, 24412385
- IL6 (interleukin 6): PMID 22837864, 20635564, 20635564, 21867382, 21867382, 22690090
- ISYNA1 (inositol-3-phosphate synthase 1): PMID 22140628, 24422407, 24790141, 24878387, 22022327, 22022327
- MAPK3 (mitogen-activated protein kinase 3): PMID 22448962, 23301505, 23301505, 22441302, 24497961, 24497961
- MCPH1 (microcephalin 1): PMID 22776744, 23399770, 22242951, 22559734, 24512101, 23665493
- MMP2 (matrix metallopeptidase 2): PMID 21414971, 23485062, 21430993, 23559973, 22461388, 21418086
- MMP9 (matrix metallopeptidase 9): PMID 22832786, 21063214, 21063214, 22796153, 22287334, 21681587
- MPO (myeloperoxidase): PMID 20495202, 21681587, 24878387, 20887908, 22821006
- PAH (phenylalanine hydroxylase): PMID 24512101, 22859525, 22854298, 25020886, 24412385, 22140628
- PCNA (proliferating cell nuclear antigen): PMID 20530035, 22627259, 23554737, 21609531, 22592772, 21267389
- ROCK1 (Rho associated coiled-coil containing protein kinase 1): PMID 20530035, 20303989, 21609531, 22592772, 24662671, 20351034
- SERPINB2 (serpin family B member 2): PMID 20224427, 23631839, 23631839, 20887908, 20887908
- SETD2 (SET domain containing 2, histone lysine methyltransferase): PMID 22627259, 22448962, 22246173, 22511751, 25020479
- SLC7A1 (solute carrier family 7 member 1): PMID 19904214, 23251721, 23821593, 21289991, 19818743, 24413220
- SMAD1 (SMAD family member 1): PMID 23954457, 23139294, 20224427, 20522807, 23867624
- TNF (tumor necrosis factor): PMID 20495202, 21809123, 22690090, 21155568, 20088932, 23518411
- VEGFA (vascular endothelial growth factor A): PMID 21116108, 22468718, 22093789, 22448962, 23255850, 24653739
